GO term: chemoattraction of dopaminergic neuron axon
Species: Rattus norvegicus
Database: Gene Ontology annotations
Description: The process in which a dopaminergic neuron growth cone is directed to a specific target site in response to an attractive chemical signal.
Identifier: GO:0036516
Synonyms: chemoattraction of DA axon; chemoattraction of dopaminergic axon
Parent terms: is a chemoattraction of axon; part of dopaminergic neuron axon guidance
Aspect: biological process
Evidence codes: ISO sequence orthology

Genes annotated directly (1):
- Wnt7b (Wnt family member 7B): involved in, ISO
